Organism: Homo sapiens
Source: miEAA, GO Annotations mature

microRNAs (2):
hsa-miR-15a-5p, hsa-miR-103a-3p

microRNA set: negative regulation of peptidyl-threonine phosphorylation (GO:0010801)
